positive regulation of integrin-mediated signaling pathway
Xenopus tropicalis, Gene Ontology annotations

Any process that activates or increases the frequency, rate or extent of integrin-mediated signaling pathway.

Identifier: GO:2001046
Synonyms: positive regulation of integrin-mediated signalling pathway
Parent terms: is a positive regulation of signal transduction; is a regulation of integrin-mediated signaling pathway
Regulates: positively regulates integrin-mediated signaling pathway
Aspect: biological process
Evidence codes: IBA biological aspect of ancestor

Genes annotated directly (1):
- lims1 (LIM-type zinc finger domains 1): involved in, IBA
